Term: bud
Species: Homo sapiens
Database: TISSUES (Jensen lab), knowledge channel; confidence from 1 to 5
Description: Any small part of the embryo or adult metazoon more or less resembling the bud of a plant and presumed to have potential for growth and differentiation.
Identifier: BTO:0001639
Parent terms: part of embryo
Child terms with annotated genes: tooth bud (2)
Aspect: BrendaTissueOBO

Genes annotated directly (2):
- AMELX (amelogenin X-linked): confidence 4, UniProtKB-RC
- AMELY (amelogenin Y-linked): confidence 4, UniProtKB-RC
